Organism: Homo sapiens
Source: Harmonizome dataset COMPARTMENTS Text-mining Protein Localization Evidence Scores
Set type: cellular component
Association: protein-cellular component associations from automated text-mining of biomedical literature
Measurement: association by text-mining

Genes (118):
BSN, EGFLAM, OTOF, CTBP2, CLRN1, CPLX4, CACNA1F, DNAAF10, GRM6, CACNA2D4, LIN7C, CPLX3, PCLO, CTBP1, CASKIN1, RCVRN, GRIA4, UNC119, RAB8B, SLC17A8, UNC13B, RIMS1, ERC1, KIF3A, GUCA1B,
DLG3, PCDH15, UNC13A, DAG1, POMGNT1, SNAP25, SYNJ1, SLC17A7, DNAJC5B, CDH23, SYP, SYT2, RIMS2, STX3, ERC2, CABP4, ERGIC2, CPLX1, AMPH, NCS1, NYX, SV2B, CALB1, OPN4, FIG4,
OPLAH, RAB3A, VAMP1, USH1G, DLL1, SYN1, RS1, ARFGAP3, MYO6, CLDN14, NSF, SKAP2, SLC1A7, RGS11, SH3GL2, PLXNA4, VAPA, DNM3, ANO2, SEMA6A, ELOVL4, AQP6, SV2A, NRDC, GRIN2A,
GAD2, CNGA3, HOMER1, DNAJC5, KCNQ4, MAFB, SV2C, VEZF1, NPHP4, SYT1, SNAP91, RAB3C, TH, VAMP2, NLGN2, ATOH1, RGS7, SYT4, CRB1, ADGRV1, RGMA, RAB3B, GRM7, DIAPH3, POU4F1,
SHANK2, STX1A, NCAN, SLC7A11, SYT7, TAP1, BIN1, CRX, TMEM11, RPH3A, PDC, FUT4, NOS1, GRIK1, CA8, DMD, ANO1, GJD2

Gene list: ribbon synapse
Type of synapse characterized by an electron-dense ribbon, lamella (bar) or spherical body in the presynaptic process cytoplasm. (Gene Ontology, GO_0097470)
